Organism: Homo sapiens
Source: Alliance of Genome Resources disease annotations
Evidence codes: IAGP association of genotype and phenotype; IEA electronic annotation

Associated genes (2):
- MYF5 (myogenic factor 5): implicated, IAGP
- KARS1 (lysyl-tRNA synthetase 1): implicated via orthology, IEA based on KRS1 (Sce)

Further genes annotated to more specific terms (51):
TARDBP, TFAM, COL25A1, TK2, MAPT, DNA2, ACKR3, SLC25A31, RRM1, MYH15, TOP3A, RRM2B, TUBB8, PIEZO2, SALL4, TUBB3, TUBB2A, SLC25A5, RYR1, TUBB, ZC4H2, TUBB1, MYH1, TUBB4A, KIF21A,
MYH2, DGUOK, MGME1, MYH7, SLC25A4, TUBB4B, PHOX2A, SLC25A6, MYH6, MYH4, MAP2K6, POLG, TUBB6, RNASEH1, MYH13, TWNK, OGG1, TUBB2B, TUBB8B, POLG2, NAT2, PIEZO1, SOD1, MYH7B, MYH8,
MYH3

Disease: ophthalmoplegia
Paralysis of one or more of the ocular muscles due to disorders of the eye muscles, neuromuscular junction, supporting soft tissue, tendons, or innervation to the muscles.
Identifier: DOID:539
Synonyms: External Ophthalmoplegia; external ophthalmoplegias; extraocular muscle paralysis; eye movement paralysis; Internal Ophthalmoplegia; Internal Ophthalmoplegias
Parent terms: is a ocular motility disease; is a Paralysis
Child terms with annotated genes: Wieacker-Wolff syndrome (1); mitochondrial DNA depletion syndrome 11 (1); congenital fibrosis of the extraocular muscles (14); congenital myopathy 6 (10); congenital myopathy 1B (1); sensory ataxic neuropathy, dysarthria, and ophthalmoparesis (1); IVIC syndrome (1); distal arthrogryposis type 5 (2); chronic progressive external ophthalmoplegia (15); progressive supranuclear palsy (6)
